Organism: Homo sapiens
Source: Harmonizome dataset GO Biological Process Annotations
Set type: biological process
Association: gene-biological process associations from curated gene annotations
Measurement: association by literature curation

Genes (19):
ATG12 ATG2A ATG2B ATG4A ATG4B ATG4C ATG4D ATG5 ATG7 BECN1 GABARAPL2 MAP1LC3A MAP1LC3B MAP1LC3B2 MAP1LC3C WDR45 WDR45B WIPI1 WIPI2

Gene set: cellular response to nitrogen starvation
Any process that results in a change in state or activity of a cell (in terms of movement, secretion, enzyme production, gene expression, etc.) as a result of deprivation of nitrogen. (Gene Ontology, GO_0006995)
Link: http://amigo.geneontology.org/amigo/term/GO:0006995
